muscle atrophy
Mus musculus, Gene Ontology annotations

A process, occurring in the muscle, that is characterized by a decrease in protein content, fiber diameter, force production and fatigue resistance in response to different conditions such as starvation, aging and disuse.

Identifier: GO:0014889
Parent terms: is a muscle adaptation
Child terms with annotated genes: striated muscle atrophy (6)
Aspect: biological process
Evidence codes: IEA electronic annotation; IMP mutant phenotype; ISO sequence orthology

Genes annotated directly (3):
- Fbxo32 (F-box protein 32): involved in, ISO
- Gatm (glycine amidinotransferase (L-arginine:glycine amidinotransferase)): involved in, IEA; ISO
- Tbce (tubulin-specific chaperone E): acts upstream of or within, IMP PMID:7472523

Further genes annotated to more specific terms (6):
Actn3 Asb2 Cflar Gsn Mstn Myog
